Organism: Rattus norvegicus
Source: miEAA, KEGG mature

microRNAs (3):
- rno-miR-141-3p
- rno-miR-7a-5p
- rno-miR-7b

microRNA set: Base excision repair
